Organism: Bos taurus
Source: Gene Ontology annotations
Aspect: cellular component
Evidence codes: IEA electronic annotation

Genes annotated directly: part of, IEA (4):
- LAMA2 (laminin subunit alpha 2)
- LAMC3 (laminin subunit gamma 3)
- LAMA1 (laminin subunit alpha 1)
- LAMB1 (laminin subunit beta 1)

GO term: laminin-213 trimer
A laminin complex composed of alpha2, beta1 and gamma3 polypeptide chains.
Identifier: GO:0043261
Synonyms: laminin-12 complex; laminin-213 complex
Parent terms: is a laminin trimer
